lipid droplet
Dictyostelium discoideum, Gene Ontology annotations

An intracellular non-membrane-bounded organelle comprising a matrix of coalesced lipids surrounded by a phospholipid monolayer. May include associated proteins.

Identifier: GO:0005811
Synonyms: adiposome; lipid body; lipid particle
Parent terms: is a intracellular membraneless organelle
Aspect: cellular component
Evidence codes: HDA high-throughput direct assay; IBA biological aspect of ancestor; IDA direct assay; IEA electronic annotation; ISS sequence or structural similarity

Genes annotated directly (98):
- racB (Rho GTPase): part of, HDA PMID:24036346
- DDB_G0287697 (hypothetical protein): located in, IDA PMID:28751309
- rac1A (Rho GTPase): located in, HDA PMID:24036346
- DDB_G0293674 (hypothetical protein): located in, HDA PMID:24036346
- rtnlc (reticulon family protein): located in, HDA PMID:24036346
- DDB_G0281487 (3beta-hydroxysteroid dehydrogenase): located in, HDA PMID:24036346
- cas1 (cycloartenol synthase): is active in, IBA | located in, IEA
- DDB_G0269754 (hypothetical protein): located in, HDA PMID:24036346
- DDB_G0292160 (hypothetical protein): located in, HDA PMID:24036346
- DDB_G0286833 (hypothetical protein): located in, ISS; IEA
- DDB_G0270018 (hypothetical protein): located in, HDA PMID:24036346
- rpl4 (60S ribosomal protein L4): located in, HDA PMID:24036346
- DDB_G0276445 (heat shock protein Hsp70 family protein): located in, HDA PMID:24036346
- DDB_G0279791 (hypothetical protein): located in, HDA PMID:24036346; IDA PMID:24036346; IDA (existence overlaps response to fatty acid) PMID:28103313
- DDB_G0272034 (hypothetical protein): located in, HDA PMID:24036346
- rab8A (Rab GTPase): part of, HDA PMID:24036346
- hspE-2 (heat shock cognate protein Hsc70-2): located in, HDA PMID:24036346
- smt1 (hypothetical protein): located in, HDA PMID:24036346; IDA PMID:24036346
- rab2B (Rab GTPase): part of, HDA PMID:24036346
- act21 (hypothetical protein): located in, HDA PMID:24036346
- act16 (hypothetical protein): located in, HDA PMID:24036346
- DDB_G0289059 (short-chain dehydrogenase/reductase family protein): located in, HDA PMID:24036346
- act12 (hypothetical protein): located in, HDA PMID:24036346
- DDB_G0271820 (short-chain dehydrogenase/reductase family protein): located in, HDA PMID:24036346
- rab18 (Rab GTPase): part of, HDA PMID:24036346
- rasD (Ras GTPase): located in, HDA PMID:24036346
- act13 (hypothetical protein): located in, HDA PMID:24036346
- rab1B (Rab GTPase): located in, HDA PMID:24036346
- rab1C (Rab GTPase): part of, HDA PMID:24036346
- pdi1 (protein disulfide isomerase): located in, HDA PMID:24036346
- rasC (Ras GTPase): part of, HDA PMID:24036346
- ragC (Ras-related GTP-binding protein): located in, HDA PMID:24036346
- rab6 (Rab GTPase): part of, HDA PMID:24036346
- rpl19 (S60 ribosomal protein L19): located in, HDA PMID:24036346
- act15 (hypothetical protein): located in, HDA PMID:24036346
- DDB_G0274969 (phospholipid/glycerol acyltransferase): part of, HDA PMID:24036346; IDA PMID:32675052
- rasB (Ras GTPase): part of, HDA PMID:24036346
- act14 (hypothetical protein): located in, HDA PMID:24036346
- vps13A (vacuolar protein sorting-associated protein 13 family protein): located in, ISS
- hspE-1 (heat shock cognate protein Hsc70-2): located in, HDA PMID:24036346
- DDB_G0286581 (hypothetical protein): is active in, IBA | located in, IEA; ISS
- comG (aldehyde dehydrogenase): located in, HDA PMID:24036346
- rabF1-1 (Rab GTPase): located in, HDA PMID:24036346
- act9 (hypothetical protein): located in, HDA PMID:24036346
- DDB_G0289259 (hypothetical protein): is active in, IBA
- ksrA-2 (3-dehydrosphinganine reductase): located in, HDA PMID:24036346
- rabG1 (Rab GTPase): located in, HDA PMID:24036346
- fcsA (fatty acyl-CoA synthetase): located in, HDA PMID:24036346
- rab32A (Rab GTPase): part of, HDA PMID:24036346
- act5 (hypothetical protein): located in, HDA PMID:24036346
- rab21 (Rab GTPase): located in, HDA PMID:24036346
- rab2A (Rab GTPase): part of, HDA PMID:24036346
- DDB_G0271720 (short-chain dehydrogenase/reductase family protein): located in, HDA PMID:24036346
- comA (actin binding protein): located in, HDA PMID:24036346
- ranbp1 (Ran binding protein 1 domain-containing protein): located in, HDA PMID:37158597
- rapA (Ras GTPase): located in, HDA PMID:24036346
- DDB_G0279277 (hypothetical protein): located in, HDA PMID:24036346
- rab1A (Rab GTPase): part of, HDA PMID:24036346
- DDB_G0277723 (carboxylic ester hydrolase): located in, HDA PMID:24036346
- ksrA-1 (3-dehydrosphinganine reductase): located in, HDA PMID:24036346
- efaAII (elongation factor 1 alpha): located in, HDA PMID:24036346
- rab14 (Rab GTPase): part of, HDA PMID:24036346
- rabC (Rab GTPase): part of, HDA PMID:24036346
- hspB (heat shock cognate protein Hsc70-1): colocalizes with, HDA PMID:24036346
- rab5A (Rab GTPase): located in, HDA PMID:24036346
- rpl10 (S60 ribosomal protein L10): located in, HDA PMID:24036346
- act1 (hypothetical protein): located in, HDA PMID:24036346
- rplP0 (60S acidic ribosomal protein P0): located in, HDA PMID:24036346
- rabQ (Rab GTPase): located in, HDA PMID:24036346
- act6 (hypothetical protein): located in, HDA PMID:24036346
- act11 (hypothetical protein): located in, HDA PMID:24036346
- rabG2 (Rab GTPase): located in, HDA PMID:24036346
- act19 (hypothetical protein): located in, HDA PMID:24036346
- rasG (Ras GTPase): part of, HDA PMID:24036346
- DDB_G0285649 (protein phosphatase 2C-related protein): located in, HDA PMID:24036346
- alg1 (hypothetical protein): located in, HDA PMID:24036346
- DDB_G0288863 (hypothetical protein): located in, HDA PMID:24036346
- act8 (hypothetical protein): located in, HDA PMID:24036346
- DDB_G0291600 (hypothetical protein): located in, HDA PMID:24036346; IDA PMID:24036346
- DDB_G0289061 (short-chain dehydrogenase/reductase family protein): located in, HDA PMID:24036346
- act2 (hypothetical protein): located in, HDA PMID:24036346
- act4 (hypothetical protein): located in, HDA PMID:24036346
- rab5B (Rab GTPase): part of, HDA PMID:24036346
- rab11A (Rab GTPase): part of, HDA PMID:24036346
- alg11 (hypothetical protein): located in, HDA PMID:24036346
- rab7A (Rab GTPase): located in, ISS; IEA | part of, HDA PMID:24036346
- act20 (hypothetical protein): located in, HDA PMID:24036346
- ugt1 (hypothetical protein): located in, HDA PMID:24036346
- alg2 (hypothetical protein): located in, HDA PMID:24036346
- rabF1-2 (Rab GTPase): located in, HDA PMID:24036346
- DDB_G0278115 (DUF829 family protein): located in, HDA PMID:24036346; IDA PMID:24036346
- racE (Rho GTPase): part of, HDA PMID:24036346
- dgat2 (diacylglycerol O-acyltransferase 2): located in, HDA PMID:24036346; IDA PMID:24562909
- rab1D (Rab GTPase): part of, HDA PMID:24036346
- act7 (hypothetical protein): located in, HDA PMID:24036346
- cadA (calcium-dependent cell adhesion molecule-1): located in, HDA PMID:24036346
- ranA (GTP-binding nuclear protein Ran): located in, HDA PMID:24036346; HDA PMID:37158597
- aifC (hypothetical protein): located in, HDA PMID:24036346
